# oxidoreductase activity, acting on the CH-OH group of donors, NAD or NADP as acceptor

Organism: Aspergillus nidulans FGSC A4
Source: Gene Ontology annotations
Aspect: molecular function
Evidence codes: IBA biological aspect of ancestor; IEA electronic annotation

Catalysis of an oxidation-reduction (redox) reaction in which a CH-OH group acts as a hydrogen or electron donor and reduces NAD+ or NADP.

Genes annotated directly (1):
- ANIA_04691 (protein arbD): enables, IBA; IEA

Genes annotated directly: enables, IEA (78):
ANIA_02177, ANIA_11081, ANIA_02723, ANIA_06215, ANIA_09357, ANIA_11177, ANIA_09514, ANIA_03700, ANIA_08921, ugd2, ANIA_09288, xdhA, ANIA_00525, ANIA_02666, ANIA_02469, ANIA_05031, ANIA_06792, ANIA_07238, ANIA_03030, ANIA_02793, ANIA_05790, ANIA_02158, ANIA_02860, ANIA_00797, ANIA_08030,
ANIA_05017, ANIA_01677, ANIA_04243, ANIA_03312, ANIA_11172, ANIA_06933, ANIA_08937, mfp, ANIA_04003, ANIA_00775, ANIA_01593, ANIA_08113, ANIA_06717, ANIA_07008, ANIA_00179, ANIA_00351, ANIA_05318, ANIA_00774, ANIA_07590, ANIA_02999, ANIA_05355, ANIA_10471, ANIA_04336, ANIA_00701, ANIA_08109,
ANIA_08110, ANIA_06499, hmg1, ANIA_01885, ANIA_08552, lysB, ANIA_10668, ANIA_05109, ANIA_00628, ANIA_02402, ANIA_01831, leu2A, ANIA_08819, ANIA_04822, ANIA_05534, ANIA_00618, ANIA_00942, ANIA_07575, ANIA_05547, ANIA_01003, ANIA_08036, ANIA_05030, ANIA_08628, ANIA_07663, ANIA_05842,
ANIA_05557, ANIA_08866, ANIA_06168

Genes annotated directly: enables, IBA (25):
ANIA_10169 ANIA_01822 ANIA_09158 ANIA_05373 ANIA_00765 ANIA_10005 ANIA_10308 ANIA_11085 ANIA_05977 ANIA_10335 ANIA_07128 ANIA_08759 ANIA_03161 ANIA_04186 ANIA_04227 ANIA_03333 ANIA_06450 ANIA_10933 ANIA_03889 ANIA_01886 ANIA_06918 ANIA_10690 ANIA_05331 ANIA_10122 ANIA_08583

Further genes annotated to more specific terms (97):
- akr1 (putative aldehyde reductase (AKR1))
- alcA
- alcB
- alcC
- AN10233
- AN2815
- AN2882
- AN5861
- ANIA_00036 (Gfo/Idh/MocA family protein)
- ANIA_00377 (aldo/keto reductase family protein)
- ANIA_00443 (zinc-dependent alcohol dehydrogenase family protein)
- ANIA_00521 (uncharacterized protein)
- ANIA_00593 (uncharacterized protein)
- ANIA_00675 (aldo/keto reductase family protein)
- ANIA_01563 (D-isomer specific 2-hydroxyacid dehydrogenase family protein)
- ANIA_01642 (FAD-binding oxidoreductase)
- ANIA_01679 (uncharacterized protein)
- ANIA_01783 (uncharacterized protein)
- ANIA_01868 (hydroxyacid-oxoacid transhydrogenase)
- ANIA_01890 (uncharacterized protein)
- ANIA_02061 (uncharacterized protein)
- ANIA_02389 (ketopantoate reductase family protein)
- ANIA_02515 (aldo/keto reductase family protein)
- ANIA_02526 (ketol-acid reductoisomerase)
- ANIA_02577 (putative peroxisomal dehydratase)
- ANIA_02801 (aldo/keto reductase)
- ANIA_02813 (oxidoreductase, short-chain dehydrogenase/reductase family)
- ANIA_03197 (dihydrofolate reductase family protein)
- ANIA_03249 (uncharacterized protein)
- ANIA_03276 (SDR family oxidoreductase)
- ANIA_03305 (short chain dehydrogenase/reductase family protein)
- ANIA_03414 (putative aldo-keto reductase (YakC))
- ANIA_03524 (Gfo/Idh/MocA family protein)
- ANIA_03954 (NADP(+)-dependent, decarboxylating phosphogluconate dehydrogenase)
- ANIA_04114 (uncharacterized protein)
- ANIA_04373 (uncharacterized protein)
- ANIA_04726 (putative oxidoreductase)
- ANIA_04792 (uncharacterized protein)
- ANIA_04829 (aldo/keto reductase)
- ANIA_05123 (Gfo/Idh/MocA family protein)
- ANIA_05178 (alcohol dehydrogenase ADH4)
- ANIA_05234 (iron-containing alcohol dehydrogenase)
- ANIA_05379 (SDR family oxidoreductase)
- ANIA_05585 (3-keto-steroid reductase)
- ANIA_05850 (short chain dehydrogenase/reductase family protein)
- ANIA_05913 (zinc-dependent alcohol dehydrogenase)
- ANIA_05986 (putative glycerol dehydrogenase)
- ANIA_06813 (uncharacterized protein)
- ANIA_06979 (RibD family protein)
- ANIA_07068 (FAD-binding oxidoreductase)
- ANIA_07339 (uncharacterized protein)
- ANIA_07621 (D-arabinose 1-dehydrogenase (NAD(P)(+)) ARA2)
- ANIA_07632 (bifunctional alcohol dehydrogenase/S-(hydroxymethyl)glutathione dehydrogenase)
- ANIA_07708 (aldo/keto reductase family protein)
- ANIA_07880 (uncharacterized protein)
- ANIA_07926 (uncharacterized protein)
- ANIA_07934 (uncharacterized protein)
- ANIA_07954 (uncharacterized protein)
- ANIA_08317 (putative D-lactate dehydrogenase (cytochrome))
- ANIA_08324 (uncharacterized protein)
- ANIA_08603 (uncharacterized protein)
- ANIA_08642 (Gfo/Idh/MocA family protein)
- ANIA_08733 (uncharacterized protein)
- ANIA_08886 (repressor protein)
- ANIA_08896 (SDR family oxidoreductase)
- ANIA_09041 (uncharacterized protein)
- ANIA_09051 (uncharacterized protein)
- ANIA_09066 (FAD-binding oxidoreductase)
- ANIA_09179 (aldo/keto reductase family protein)
- ANIA_09407 (fatty acid synthase subunit fasA)
- ANIA_09457 (uncharacterized protein)
- ANIA_10217 (uncharacterized protein)
- ANIA_10358 (zinc-dependent alcohol dehydrogenase)
- ANIA_10476 (putative IMP dehydrogenase)
- ANIA_10494 (SDR family oxidoreductase)
- ANIA_10499 (aldo/keto reductase)
- ANIA_10514 (uncharacterized protein)
- ANIA_10586 (ketopantoate reductase family protein)
- ANIA_10667 (uncharacterized protein)
- ANIA_10815 (uncharacterized protein)
- ANIA_10875 (SDR family oxidoreductase)
- ANIA_11030 (uncharacterized protein)
- ANIA_11238 (uncharacterized protein)
- aromA
- asqE
- gcy1 (putative glycerol dehydrogenase Gcy1)
- gldB (D-arabinose 1-dehydrogenase (NAD(P)(+)) gldB)
- gsdA
- mpdA
- pkfC
- pkiB
- qutB
- qutR
- stcJ
- swtcG
- tsc10
- xyrA

Identifier: GO:0016616
Parent terms: is a oxidoreductase activity, acting on CH-OH group of donors
Child terms with annotated genes: acylglycerone-phosphate reductase (NADP+) activity (3); (R,R)-butanediol dehydrogenase activity (2); (3S)-3-hydroxyacyl-CoA dehydrogenase (NAD+) activity (2); 3-isopropylmalate dehydrogenase activity (4); IMP dehydrogenase activity (2); UDP-glucose 6-dehydrogenase activity (1); 3-oxoacyl-[acyl-carrier-protein] reductase (NADPH) activity (4); glucose-6-phosphate dehydrogenase activity (1); histidinol dehydrogenase activity (2); homoserine dehydrogenase activity (1); hydroxymethylglutaryl-CoA reductase (NADPH) activity (2); isocitrate dehydrogenase [NAD(P)+] activity (3); ketol-acid reductoisomerase activity (1); malate dehydrogenase (decarboxylating) (NAD+) activity (2); phosphogluconate dehydrogenase (decarboxylating) activity (2); shikimate 3-dehydrogenase (NADP+) activity (4); 3-hydroxyisobutyrate dehydrogenase activity (1); 2-dehydropantoate 2-reductase activity (2); 5-amino-6-(5-phosphoribosylamino)uracil reductase activity (2); L-threonine 3-dehydrogenase activity (1); mannitol-1-phosphate 5-dehydrogenase activity (1); hydroxypyruvate reductase [NAD(P)H] activity (7); alcohol dehydrogenase [NAD(P)+] activity (65); L-malate dehydrogenase (NAD+) activity (3); quinate 3-dehydrogenase (NAD+) activity (1); steroid dehydrogenase activity, acting on the CH-OH group of donors, NAD or NADP as acceptor (7); hydroxymethylfurfural reductase (NADH) activity (1); D-arabinose 1-dehydrogenase [NAD(P)+] activity (2); cinnamyl-alcohol dehydrogenase activity (4); mannitol dehydrogenase activity (1); D-xylulose reductase activity (3); D-malate dehydrogenase (decarboxylating) (NAD+) activity (1); homoisocitrate dehydrogenase activity (1); 3-dehydrosphinganine reductase activity (4); D-xylose 1-dehydrogenase (NADP+) activity (4); glycerol-3-phosphate dehydrogenase [NAD(P)+] activity (2); L-arabinitol 4-dehydrogenase activity (1); mannitol 2-dehydrogenase activity (1); L-gulonate 3-dehydrogenase activity (2); S-(hydroxymethyl)glutathione dehydrogenase [NAD(P)+] activity (1); S-nitrosoglutathione reductase (NADH) activity (1); glyoxylate reductase activity (7); (3R)-3-hydroxyacyl-CoA dehydrogenase (NAD+) activity (2); (R)-2-hydroxyglutarate (NAD+) dehydrogenase activity (1); (2R)-2-hydroxyacid dehydrogenase (NAD+) activity (6); 5'-hydroxyaverantin dehydrogenase activity (1); very-long-chain 3-oxoacyl-CoA reductase activity (1)
